cargo receptor activity
Danio rerio, Gene Ontology annotations

Binding specifically to a substance (cargo) to deliver it to a transport vesicle. Cargo receptors span membranes (for instance the plasma membrane or the endoplasmic reticulum membrane), binding simultaneously to cargo molecules and coat adaptors, to efficiently recruit the cargo molecules to nascent vesicles.

Identifier: GO:0038024
Parent terms: is a molecular_function
Child terms with annotated genes: scavenger receptor activity (17); apolipoprotein receptor activity (1); lipoprotein particle receptor activity (3)
Aspect: molecular function
Evidence codes: IBA biological aspect of ancestor; ISS sequence or structural similarity

Genes annotated directly (1):
- surf4 (surfeit 4): enables, ISS

Genes annotated directly: enables, IBA (7):
- stbd1 (starch binding domain 1)
- si:ch211-204c21.1 (si:ch211-204c21.1)
- ilrun (inflammation and lipid regulator with UBA-like and NBR1-like domains)
- lrp1ab (low density lipoprotein receptor-related protein 1Ab)
- amn (amnion associated transmembrane protein)
- dab2 (DAB adaptor protein 2)
- cnih2 (cornichon family AMPA receptor auxiliary protein 2)

Further genes annotated to more specific terms (21):
abca7, ackr4a, ackr4b, enpp2, enpp2l, ldlra, lrp10, lrp1ba, megf10, megf6b, pear1, prg4a, prg4b, scarb1, scarb2b, scarb2c, scarf1, scarf2, ssc4d, stab2, vtnb
